# GLI3 (GLI family zinc finger 3)

Organism: Homo sapiens
Source: ChEA3 tissue library, endocrine glands
Content: genes co-expressed with the factor in samples of this tissue

Co-expressed genes (300):
MID1, ANKRD50, BACH1, NAA11, SP4, NCOA3, LA16C-60H5.7, RPS20P15, NUP98, TP53TG5, OSBPL8, MAGEB2, PALM2AKAP2, CTAG2, DOK5, LVRN, RNF169, RP11-460B17.1, COLEC10, F3, RASSF8, RTTN, VENTXP3, CTD-2010I16.1, NF1P6,
SLC4A7, RPL18AP3, RAB3B, CTB-75G16.1, TRIM37, KLF7, AC005336.4, IL13RA2, ENTPD7, FTH1P15, ADAM20P3, TRAM2, OR51B4, SPATA31C2, OR51I1, SPANXA1, SPANXA2, CYP4F11, MAPK6, RP11-496I2.5, AL109923.1, NXF2B, SPANXC, ANO3, MAPK6P3,
CSAG2, SPANXD, AC093616.4, OR51A10P, CDCP1, NAP1L4P1, TMED7-TICAM2, SYS1, RP11-551G24.2, MAP3K9, OR51B2, OR51K1P, SOCS6, IL24, RP11-456J20.1, CTD-2083E4.5, MMP13, CSN1S1, NFYAP1, E2F7, TSC22D2, OR51J1, UGT1A10, RND3, FAT1,
ADORA2B, MAGEB1, ELL2, ZSWIM6, MYEOV, ASXL1, ANKRD20A8P, HMGA1P1, RP11-345K9.3, COL12A1, FEM1C, ANKRD20A7P, RP11-170N16.2, TRIO, LHX1, SPANXB1, FOXD1, PPP4R3C, IGHV1OR15-6, MMP3, GABRQ, GULP1, BAGE2, RP11-78F17.3, HS3ST3A1,
ZNF697, RPRD1B, TRIML1, KITLG, CPA4, UBA6, ZNF805, EIF3FP1, CBL, QSER1, UHRF2, CSN3, STATH, OR52D1, OR51B3P, TTI1, MMP1, HAUS6P2, KRT79, RP5-1049G16.4, ITCH, DDX43P1, DKK1, AGPAT4, CCDC144NL,
GJC1, RBM27, NBPF19, LITAF, AC171558.3, CLDND1, FOXL1, FGF2, TAF4B, TFF2, CENPIP1, BMS1P10, ADGRL4, ARL14EPL, CNOT6LP1, AC104389.31, RPL41P2, OR4Q1P, PMPCAP1, POTEM, LINC00431, DNMT3B, ODAD2, HTN3, NOTCH2,
CDH13, ANGPTL2, RP11-697E23.1, RESF1, OR51B5, PPP1R15B, PSMD4P1, ACTBL2, ANKRD28, IPO7, NR3C1, RP11-566K19.8, USP24P1, SLC6A15, SEC24A, TOX2, RP11-294C11.1, HIVEP1, TRPC4, PTPRR, SMCR8, GTF2IP3, DKK3, HNRNPA3P9, MAGEC3,
PHF2P2, RP11-166B14.1, TPBG, RPS3P2, BMS1P22, MPP3, SOX5P1, CXCL8, AC171558.2, ZNF800, OR11J2P, CEP295NL, MAGEA3, PAQR3, HNRNPA1P68, PWWP2A, EDIL3, HOXB9, CEP72, HNRNPA1P49, UNC5D, COX6A1P2, CPSF1P1, S1PR3, ZNF281,
CHD1, RICTOR, RP11-294C11.7, CCT5P1, CBLIF, MAP3K4, MORC4, CH17-260O16.1, GABRR1, DUSP10, AC133644.3, XAGE1A, NPAT, ITPRIP, RP11-294C11.8, OR51B8P, RP11-526D8.7, CCNT1, XAGE1B, TENT4A, URB2, OR11H3P, RP11-288C17.1, POLR3D, WDR36,
CEBPB, RP1-21O18.3, TMPRSS11F, ZNF670, RBM12, HIVEP2, ULBP2, GNA13, ANKRD30BP1, SGCZ, PURB, RPSAP52, TARDBPP1, NR1D2, GRPR, NEDD4, POLHP1, NLRP10, SP1, CLIC4, GCNT7, CBX5P1, RNF175, UBTD2, NOC2LP1,
CYP4A22, PYDC2, CNTNAP1, MAFG, TIMP2, SNX18P4, SETP6, IQCJ-SCHIP1, RMND5A, TNFSF9, ZBTB6, FBXO32, ATG12, CELF1, MED1, SPAG9, ABHD2, GMEB2, NBPF9, EMC1, RP11-529H22.1, GLIS3, ATP2B1, TYRO3P, FOXJ3,
KLF7P1, RELL1, HELZ2, ZBTB26, CSAG3, KLHL21, TRIM33, RLIM, SMG1, CLDN14, PTBP3, PRDM8, NF1P2, MYSM1, AC092881.1, MEX3B, TNPO1, PTGES3P5, SNX19P2, POU5F1P5, COL7A1, RP11-59K5.1, GOLGA2P11, SQSTM1, ZMYM1
